cers2
Homo sapiens, Harmonizome dataset GeneRIF Biological Term Annotations

ceramide synthase 2. This gene encodes a protein that has sequence similarity to yeast longevity assurance gene 1. Mutation or overexpression of the related gene in yeast has been shown to alter yeast lifespan. The human protein may play a role in the regulation of cell growth. Alternatively spliced transcript variants encoding the same protein have been described. [provided by RefSeq, Jul 2008] (NCBI Entrez Gene Database, 29956)

Set type: biological term
Association: gene-biological term associations from literature-supported statements describing functions of genes
Measurement: association by literature curation

Genes (8):
- CERS1 (ceramide synthase 1)
- ELOVL1 (ELOVL fatty acid elongase 1)
- CLN8 (CLN8 transmembrane ER and ERGIC protein)
- CERS2 (ceramide synthase 2)
- CERS6 (ceramide synthase 6)
- CLN5 (CLN5 lysosomal BMP synthase)
- CERS4 (ceramide synthase 4)
- BCL2L13 (BCL2 like 13)
